Organism: Mus musculus
Source: miEAA, TransmiR Transcription factors precursor

microRNAs (3):
- mmu-mir-5113
- mmu-mir-101c
- mmu-mir-3062

microRNA set: Sall1
